# sphingosine-1-phosphate receptor activity

Organism: Homo sapiens
Source: Gene Ontology annotations
Aspect: molecular function
Evidence codes: IBA biological aspect of ancestor; IDA direct assay; IEA electronic annotation; IMP mutant phenotype; TAS traceable author statement

Combining with the sphingolipid sphingosine-1-phosphate (S1P), and transmitting the signal across the membrane by activating an associated G-protein.

Genes annotated directly (10):
- GPR12 (G protein-coupled receptor 12): enables, TAS PMID:12220620
- GPR3 (G protein-coupled receptor 3): enables, TAS PMID:12220620; IBA
- GPR6 (G protein-coupled receptor 6): enables, TAS (has input GNAS) PMID:12220620; IBA; IEA
- S1PR1 (sphingosine-1-phosphate receptor 1): enables, IDA PMID:22344443; IEA; IBA
- S1PR2 (sphingosine-1-phosphate receptor 2): enables, IMP PMID:23106337; IDA PMID:29453251; IEA; IBA
- S1PR3 (sphingosine-1-phosphate receptor 3): enables, IEA
- S1PR4 (sphingosine-1-phosphate receptor 4): enables, IEA
- S1PR5 (sphingosine-1-phosphate receptor 5): enables, IEA
- SPHK1 (sphingosine kinase 1): enables, IMP PMID:23106337; IEA
- SPHK2 (sphingosine kinase 2): enables, IMP PMID:23106337; IEA

Identifier: GO:0038036
Synonyms: S1P receptor activity
Parent terms: is a bioactive lipid receptor activity
